Basal cells, Nose
Homo sapiens, singleCellBase

Papers: Hypertension delays viral clearance and exacerbates airway hyperinflammation in patients with COVID-20
Tissue: Nose

Markers, PMID 33361824 (3):
- BCAM (basal cell adhesion molecule (Lutheran blood group))
- KRT5 (keratin 5)
- TP63 (tumor protein p63)
